Relations of Homo sapiens LDLRAD2 in curated interaction databases, through Pathway Commons

LDLRAD2 interacts with MTDH (BioGRID) [PMID 22199357].